# Familial colorectal cancer

Organism: Homo sapiens
Source: Enrichr library Rare Diseases GeneRIF ARCHS4 Predictions
Set type: genes associated with a disease
Resource: https://www.ncbi.nlm.nih.gov/gene/about-generif

Genes (200):
ABCC1, ABCD1, ABL1, ACIN1, ACTN4, ADIPOR2, AKT1, AKT1S1, ANAPC2, ANKRD52, AP3D1, APH1A, ARHGEF11, ATP13A3, ATXN2L, ATXN7L3, B4GALT5, BAG6, BCL3, BCL9L, BLTP2, CANT1, CAPN1, CAPNS1, CARM1,
CCAR2, CDC42BPB, CENPB, CHMP4B, CHPF2, CLUH, CMTR1, CNOT1, CNOT12, CTNNA1, CTNND1, CYFIP1, DHX37, DLST, DNM2, DOT1L, DVL3, EHBP1L1, EHD1, EIF3B, EIF4G1, ELF4, ERF, ERGIC1, ESRRA,
ETF1, FAM120A, FBRS, FLII, FLNA, FOSL2, GAK, GANAB, GATAD2A, GCN1, GNB2, GPR107, GRINA, HDGF, HDLBP, HELZ2, HIRA, HNRNPL, HNRNPUL1, HUWE1, IER3, IGF2R, IL13RA1, INCENP, INF2,
INPPL1, INTS1, IPO7, IRAK1, ISY1-RAB43, ITPR3, KDM5C, KHNYN, KHSRP, KIAA2013, KLF16, LAMP1, LASP1, LMNB1, LMNB2, LRP10, LRP5, LRRC59, MAFG, MAPKAPK2, MGAT1, MGAT4B, MINK1, MLEC, MMP14,
MOGS, MYH9, MYO1C, MYO1D, MYO1E, MYO9B, MYOF, NACC1, NCOR2, NDST1, NECTIN2, NELFB, NFE2L1, NFKB2, NIBAN2, NOP9, NPLOC4, NUCB1, OGFR, P4HB, PACSIN2, PCNX3, PFKFB3, PHRF1, PI4K2B,
PIEZO1, PIM3, PKM, PLCB3, PLXNB2, PPARD, PPIF, PPP6R1, PRPF8, PRRC2A, PSMD3, PTBP1, PTPN1, RAB35, RAB5C, RAD23B, RAPGEF1, RELB, RNF19B, RRBP1, SBNO2, SCAF1, SDF4, SEC16A, SEC61A1,
SENP3, SEPTIN9, SLC1A5, SLC39A7, SLC4A2, SLC7A1, SMARCD2, SMG5, SNX33, SNX9, SP1, SPSB1, SRC, ST14, STK24, STRN4, SUPT6H, SURF4, SZRD1, TAOK2, TCF20, TFE3, TICAM1, TJP2, TM9SF3,
TMBIM1, TMEM127, TMEM63B, TNIP1, TPD52L2, TPM4, TRAF7, TRAPPC10, TRIM25, TRIM28, TRIP10, TRIP12, U2AF2, UBE2Z, UBE3C, UBR4, UPF1, USP12, VASP, VAV2, VPS37C, WDR1, YKT6, ZC3H12A, ZDHHC5
